# microtubule end

Organism: Candida parapsilosis CDC317
Source: Gene Ontology annotations
Aspect: cellular component
Evidence codes: IEA electronic annotation

Any end of a microtubule. Microtubule ends differ in that the so-called microtubule plus-end is the one that preferentially grows by polymerization, with respect to the minus-end.

Genes annotated directly (1):
- KIP2 (Kip2p): located in, IEA

Further genes annotated to more specific terms (1):
CPAR2_201100

Identifier: GO:1990752
Parent terms: is a cellular anatomical structure; part of microtubule
Child terms with annotated genes: microtubule plus-end (2)
